# maltose catabolic process

Organism: Candida tropicalis MYA-3404
Source: Gene Ontology annotations
Aspect: biological process
Evidence codes: IEA electronic annotation

The chemical reactions and pathways resulting in the breakdown of the disaccharide maltose (4-O-alpha-D-glucopyranosyl-D-glucopyranose).

Genes annotated directly (1):
- SUC1 (transcription factor): acts upstream of or within, IEA

Identifier: GO:0000025
Synonyms: malt sugar catabolic process; malt sugar catabolism; maltose breakdown; maltose degradation
Parent terms: is a maltose metabolic process; is a disaccharide catabolic process
